# DAPIPRAZOLE

Organism: Homo sapiens
Source: DGIdb

Targets (4):
- ADRA1A (adrenoceptor alpha 1A): TEND, TdgClinicalTrial
- ADRA1B (adrenoceptor alpha 1B): TEND, TdgClinicalTrial
- ADRA1D (adrenoceptor alpha 1D): inhibitor; GuideToPharmacology, TEND, TdgClinicalTrial
- DRD2 (dopamine receptor D2): TTD
